Organism: Rattus norvegicus
Source: Alliance of Genome Resources disease annotations
Evidence codes: IAGP association of genotype and phenotype; IEA electronic annotation; IEP expression pattern; IMP mutant phenotype

Associated genes (6):
- Gabra1 (gamma-aminobutyric acid type A receptor subunit alpha 1): implicated via orthology, IEA based on gabra1 (Dre)
- Kcna1 (potassium voltage-gated channel subfamily A member 1): implicated, IAGP PMID:22206926; IAGP (Kcna1<Adms>) PMID:22206926
- Kcnj10 (potassium inwardly-rectifying channel, subfamily J, member 10): marker, IEP PMID:23603404
- Lgi1 (leucine-rich, glioma inactivated 1): implicated, IMP PMID:30813600; IMP (Lgi1<m1Kyo>) PMID:30813600
- Lig1 (DNA ligase 1): implicated, IMP PMID:30813600
- Nefh (neurofilament heavy chain): marker via orthology, IEA based on NEFH (Hsa)

Disease: epilepsy with generalized tonic-clonic seizures
An adolescence-adult electroclinical syndrome starting in adolescence exhibiting generalized tonic-clonic seizures as the only seizure type.
Identifier: DOID:7725
Synonyms: cryptogenic tonic-clonic epilepsies; Cryptogenic Tonic Clonic Epilepsy; Epilepsy, Tonic-Clonic; Familial Tonic-Clonic Epilepsies; Familial Tonic Clonic Epilepsy; GENERALIZED TONIC-CLONIC SEIZURES
Parent terms: is a adolescence-adult electroclinical syndrome; is a generalized epilepsy
